Organism: Saccharomyces cerevisiae S288C
Source: Gene Ontology annotations
Aspect: molecular function
Evidence codes: IDA direct assay

Genes annotated directly (1):
- SOD1 (superoxide dismutase SOD1): enables, IDA (part of cellular detoxification; occurs in cytosol; has input hydrogen sulfide; has output sulfate) PMID:36630448

Further genes annotated to more specific terms (4):
- MIA40 (Mia40p)
- ERO1 (ER oxidoreductin)
- ERV2 (flavin-linked sulfhydryl oxidase)
- ERV1 (flavin-linked sulfhydryl oxidase)

GO term: oxidoreductase activity, acting on a sulfur group of donors, oxygen as acceptor
Catalysis of an oxidation-reduction (redox) reaction in which a sulfur-containing group acts as a hydrogen or electron donor and reduces oxygen.
Identifier: GO:0016670
Synonyms: oxidoreductase activity, acting on sulphur group of donors, oxygen as acceptor
Parent terms: is a oxidoreductase activity, acting on a sulfur group of donors
Child terms with annotated genes: thiol oxidase activity (4)
